Organism: Homo sapiens
Source: miEAA, GO Annotations indirect mature

microRNAs (31):
hsa-miR-1226-3p hsa-miR-1231 hsa-miR-1285-3p hsa-miR-15a-5p hsa-miR-196a-3p hsa-miR-200c-5p hsa-miR-21-5p hsa-miR-302a-5p hsa-miR-3065-5p hsa-miR-3120-5p hsa-miR-3187-5p hsa-miR-3609 hsa-miR-3664-5p hsa-miR-3672 hsa-miR-4288 hsa-miR-4522 hsa-miR-5189-5p hsa-miR-520g-3p hsa-miR-520h hsa-miR-548ah-5p hsa-miR-550a-3p hsa-miR-612 hsa-miR-632 hsa-miR-661 hsa-miR-6849-3p
hsa-miR-6860 hsa-miR-6864-3p hsa-miR-6888-3p hsa-miR-767-5p hsa-miR-873-3p hsa-miR-939-3p

microRNA set: regulation of T cell chemotaxis (GO:0010819)
